GO0043395 heparan sulfate proteoglycan binding
Homo sapiens, miEAA, miRWalk GO mature

microRNAs (8):
- hsa-miR-124-3p
- hsa-miR-26b-5p
- hsa-miR-142-3p
- hsa-miR-361-5p
- hsa-miR-192-5p
- hsa-miR-219a-5p
- hsa-miR-215-5p
- hsa-miR-1-3p
